microRNA set: sperm flagellum
Species: Homo sapiens
Database: miEAA, miRPathDB GO Cellular component mature

microRNAs (1):
hsa-miR-423-5p
